# adult enteroendocrine precursor cell

Organism: Drosophila melanogaster
Source: Alliance of Genome Resources curated wild-type expression

Precursor cell of the adult midgut epithelium that is produced by an intestinal stem cell and is destined to become an enteroendocrine cell (Zeng and Hou, 2015; He et al., 2018). It can be stimulated to differentiate by mechanical signals (He et al., 2018).

Genes expressed here (3):
- dind (diamond): (adult stage, in situ reporter) PMID:35115400
- Phb1 (Prohibitin 1): (adult stage, in situ reporter) PMID:35115400
- Phb2 (Prohibitin 2): (adult stage, in situ reporter) PMID:35115400

Identifier: FBbt:00049284
Synonyms: adult enteroendocrine progenitor cell; EP; pre-EE
Parent terms: is a epithelial cell
